Organism: Homo sapiens
Source: Harmonizome dataset HMDB Metabolites of Enzymes
Set type: metabolite
Association: protein-metabolite associations by manual literature curation
Measurement: association by literature curation

Genes (42):
- ABHD4 (abhydrolase domain containing 4, N-acyl phospholipase B)
- ATP10A (ATPase phospholipid transporting 10A (putative))
- ATP10B (ATPase phospholipid transporting 10B (putative))
- ATP10D (ATPase phospholipid transporting 10D (putative))
- ATP11A (ATPase phospholipid transporting 11A)
- ATP11B (ATPase phospholipid transporting 11B (putative))
- ATP11C (ATPase phospholipid transporting 11C (ATP11C blood group))
- ATP8A1 (ATPase phospholipid transporting 8A1)
- ATP8A2 (ATPase phospholipid transporting 8A2)
- ATP8B1 (ATPase phospholipid transporting 8B1)
- ATP8B2 (ATPase phospholipid transporting 8B2)
- ATP8B3 (ATPase phospholipid transporting 8B3)
- ATP8B4 (ATPase phospholipid transporting 8B4 (putative))
- ATP9A (ATPase phospholipid transporting 9A)
- CEPT1 (choline/ethanolamine phosphotransferase 1)
- NAPEPLD (N-acyl phosphatidylethanolamine phospholipase D)
- PEBP1 (phosphatidylethanolamine binding protein 1)
- PEBP4 (phosphatidylethanolamine binding protein 4)
- PEMT (phosphatidylethanolamine N-methyltransferase)
- PISD (phosphatidylserine decarboxylase)
- PLA2G10 (phospholipase A2 group X)
- PLA2G12B (phospholipase A2 group XIIB)
- PLA2G1B (phospholipase A2 group IB)
- PLA2G2D (phospholipase A2 group IID)
- PLA2G2E (phospholipase A2 group IIE)
- PLA2G2F (phospholipase A2 group IIF)
- PLA2G3 (phospholipase A2 group III)
- PLA2G4A (phospholipase A2 group IVA)
- PLA2G4B (phospholipase A2 group IVB)
- PLA2G5 (phospholipase A2 group V)
- PLA2G6 (phospholipase A2 group VI)
- PLD1 (phospholipase D1)
- PLD2 (phospholipase D2)
- PLD3 (phospholipase D family member 3)
- PLD4 (phospholipase D family member 4)
- PLSCR1 (phospholipid scramblase 1)
- PLSCR2 (phospholipid scramblase 2)
- PLSCR3 (phospholipid scramblase 3)
- PLSCR4 (phospholipid scramblase 4)
- PLSCR5 (phospholipid scramblase family member 5)
- PLTP (phospholipid transfer protein)
- SELENOI (selenoprotein I)

Gene set: PE(20:3(5Z,8Z,11Z)/20:4(8Z,11Z,14Z,17Z))
Link: http://www.hmdb.ca/metabolites/HMDB09334
